Anomia
Homo sapiens, DisGeNET, all sources

UMLS: C0003113
Class: Mental or Behavioral Dysfunction

Score 0.1 to 0.3 (7):
GRN, MAPT, PSEN1, CHMP2B, TREM2, TMEM106B, C9orf72

Score below 0.1, mostly text-mined (1):
APOE
